Disease: Circling gait
Species: Homo sapiens
Database: DisGeNET, all sources
UMLS: C0231706
Class: Sign or Symptom

Score below 0.1, mostly text-mined (9):
- ALDH7A1 (aldehyde dehydrogenase 7 family member A1)
- RPS19 (ribosomal protein S19)
- SARS1 (seryl-tRNA synthetase 1)
- SOX2 (SRY-box transcription factor 2)
- OTOF (otoferlin)
- CELSR1 (cadherin EGF LAG seven-pass G-type receptor 1)
- CD274 (CD274 molecule)
- SARS2 (seryl-tRNA synthetase 2, mitochondrial)
- TMIE (transmembrane inner ear)
